Organism: Homo sapiens
Source: Harmonizome dataset NURSA Protein Complexes
Set type: protein complex
Association: protein-protein complex associations by identification of protein in complex recovered using IP-MS
Measurement: protein complex by immuno-precipitation followed by mass spectrometry

Genes (66):
RPRD1B, LYZ, EEF1A2, HSP90AA1, SRP14, CPS1, BICD1, NUMA1, HNRNPR, GTF2I, HSPB1, DLAT, SLC25A3, LMNB1, RPS3, LDHA, GAPDH, RPS27A, PCBP1, TOP2B, FLNA, H2BC10, EEF1G, PCF11, ANXA1,
ARHGAP31, GOT2, HSPA9, MED17, UBQLN2, MED1, MATR3, ATP5F1A, TUBB, HNRNPAB, HNRNPU, DSP, HSPA5, ATP5F1B, ACTC1, SLC3A2, TUBA1B, TPR, HSP90B1, TUBA3E, HNRNPC, HNRNPA1, LRPPRC, ENO3, HADHA,
HSP90AB1, ACTB, SEPTIN2, UBQLN1, LMNA, HSPA8, S100A7, PARP1, PTEN, HSPA1B, ENO1, RPL11, CSTA, PCMT1, CLTC, PRKDC

Set: ABM-2052 (6H2.1) (PTEN)
